# ABplpapaa

Organism: Caenorhabditis elegans
Source: Alliance of Genome Resources curated wild-type expression

embryonic cell

Genes expressed here (5):
- hlh-2 (Helix-loop-helix protein hlh-2): (Nematoda Life Stage, immunohistochemistry) PMID:9187144
- pes-1 (Forkhead box protein pes-1): (Nematoda Life Stage, in situ reporter) PMID:8162851
- ten-1 (EGF-like domain-containing protein;Teneurin-1;Tox-GHH domain-containing protein): (Nematoda Life Stage, in situ reporter) PMID:15936327
- elt-6 (Transcription factor elt-6): (Nematoda Life Stage, in situ reporter) PMID:11532911
- egl-18 (Putative transcription factor egl-18): (Nematoda Life Stage, in situ reporter) PMID:11532911

Identifier: WBbt:0005955
Parent terms: is a embryonic cell
